Disease: Pulmonary arterial hypertension
Species: Homo sapiens
Database: DisGeNET, curated associations
UMLS: C2973725
Class: Disease or Syndrome

Associated genes (10):
- ACVRL1 (activin A receptor like type 1): score 0.50; GENOMICS_ENGLAND; 1 papers
- BMPR2 (bone morphogenetic protein receptor type 2): score 0.50; GENOMICS_ENGLAND; 1 papers
- CAV1 (caveolin 1): score 0.50; GENOMICS_ENGLAND; 1 papers
- KCNK3 (potassium two pore domain channel subfamily K member 3): score 0.46; GENOMICS_ENGLAND; 1 papers
- EIF2AK4 (eukaryotic translation initiation factor 2 alpha kinase 4): score 0.44; GENOMICS_ENGLAND; 1 papers
- SMAD9 (SMAD family member 9): score 0.42; GENOMICS_ENGLAND; 1 papers
- TBX4 (T-box transcription factor 4): score 0.42; GENOMICS_ENGLAND; 1 papers
- SMAD4 (SMAD family member 4): score 0.40; GENOMICS_ENGLAND; 1 papers
- EPAS1 (endothelial PAS domain protein 1): score 0.32; GENOMICS_ENGLAND; 1 papers
- VHL (von Hippel-Lindau tumor suppressor): score 0.30; GENOMICS_ENGLAND; 1 papers
